# BL237 (RAD17)

Organism: Homo sapiens
Source: Harmonizome dataset NURSA Protein Complexes
Set type: protein complex
Association: protein-protein complex associations by identification of protein in complex recovered using IP-MS
Measurement: protein complex by immuno-precipitation followed by mass spectrometry

Genes (327):
ACIN1, ACTB, ACTC1, ACTG2, ACTL6A, AHCTF1, AHNAK, ANKRD11, ANLN, ANXA2, APC, API5, ARHGEF2, ATAD5, ATP6V1D, BAIAP2L1, BLM, C4B, CAPRIN1, CBFA2T2, CBX8, CCAR2, CCNT1, CCT2, CCT4,
CCT5, CCT6A, CCT7, CDC42BPB, CDC5L, CDK9, CDSN, CHD4, CHD8, CHTF18, CKAP5, CLASP1, CLASP2, CLTC, CNN2, CNOT1, CNOT10, CNOT11, CNOT2, CNOT3, CNOT9, COPZ1, CPSF1, CPSF6, CPSF7,
CSE1L, CSF1R, CTNND1, DAZAP1, DDB1, DDIT4, DDX17, DDX21, DDX23, DDX39A, DDX3X, DDX3Y, DDX42, DDX46, DDX5, DDX52, DHX15, DIDO1, DNAJB11, DNM2, DNM3, DSP, DZIP1L, ECT2, EEF1A1,
EEF1A2, EEF1B2P3, EEF1D, EEF1G, EFTUD2, EIF2S1, EIF4A2, EIF4A3, ELF4, ELOA, EP400, EPRS1, EWSR1, EXOSC6, EXOSC8, FAM161A, FIP1L1, FLNA, FLYWCH2, FUBP1, FUS, GAPDH, GATAD2A, GTF2I, GTF3C5,
H2AC8, H2BC10, H4C16, HCFC1, HDAC1, HDAC2, HDLBP, HERC2, HLTF, HNRNPA0, HNRNPA1, HNRNPA2B1, HNRNPA3, HNRNPAB, HNRNPD, HNRNPF, HNRNPH2, HNRNPK, HNRNPM, HNRNPR, HNRNPU, HRNR, HSP90AA1, HSP90AB1, HSPA1B,
HSPA1L, HSPA2, HSPA5, HSPA6, HSPA8, HSPD1, INF2, INTS12, IQGAP1, KCNRG, KHDRBS1, KIF11, KIF22, KIF23, KIF2C, KIF5C, KIFC1, KPNA2, LAS1L, LDHA, LILRB2, LMNA, LOC100130283, LONP1, LYRM4,
MAD1L1, MAP2K2, MAP2K7, MAP4, MAP7, MATR3, MDC1, MED15, MKI67, MSH2, MSH6, MTA1, MTA2, MTREX, NACC1, NACC2, NAIP, NBN, NCAPG, NCAPH2, NCOR1, NOLC1, NONO, NOP58, NOP9,
NPM1, NR2F6, NUMA1, NUP153, NUP58, OAS1, ORC1, ORC6, PABPC4, PAF1, PARP1, PATL1, PBRM1, PCBP1, PCBP2, PCDHB14, PCNA, PDS5A, PIAS2, PKM, PKP3, PLOD3, PNO1, POLDIP3, POLR1E,
POLR1G, POLR2H, PPIB, PPP1R10, PPP1R12A, PRDX2, PRKDC, PRPF19, PRPF31, PRPF6, PRPF8, PSMD1, PSME3, PSPC1, PTBP1, PUM1, RACGAP1, RAD17, RANBP2, RANGAP1, RAVER1, RBBP5, RBBP7, RBM10, RBM15,
RBM25, RBM39, RBMXL1, RCOR1, RFC1, RFC2, RFC3, RFC4, RFC5, RFX5, RIF1, RPA2, RPL12, RPL34, RPL4, RPL8, RPLP0, RPRD2, RPS13, RPS14, RPS19, RPS2, RPS23, RPS3, RPS3A,
RPS4X, RPS4Y1, RPS8, RRM2, RRN3, RUVBL1, RUVBL2, RXRB, SART1, SART3, SCAF8, SEPTIN2, SEPTIN7, SEPTIN9, SET, SF3B3, SFPQ, SLAIN2, SMARCA1, SMARCA4, SMC1A, SMC3, SMC4, SNRNP200, SNRNP40,
SNRPA1, SOWAHD, SP1, SPAG5, SRP68, SRRM2, SYNCRIP, TAF10, TAP1, TBL3, TCOF1, TGIF1, TMPO, TNKS, TOP1, TOP2A, TOP2B, TOPBP1, TPR, TPX2, TRIM21, TRIP13, TTF2, TUBA1B, TUBA1C,
TUBA3E, TUBB, TUBB2A, TUBB4B, TUBB6, TUBB7P, TUT1, U2AF1, U2SURP, UBAP2L, UBTF, USP39, VIM, VIPR1, WASHC2A, WDR36, WDR5, WDR82, WIZ, WRNIP1, XRCC1, XRCC6, YWHAB, ZNF44, ZNF598,
ZNF827, ZNRD2
